dinucleotide insertion or deletion binding
Bos taurus, Gene Ontology annotations

Binding to a double-stranded DNA region containing a dinucleotide insertion or deletion.

Identifier: GO:0032139
Parent terms: is a DNA insertion or deletion binding
Child terms with annotated genes: dinucleotide repeat insertion binding (2)
Aspect: molecular function
Evidence codes: IEA electronic annotation

Genes annotated directly (3):
- MSH2 (mutS homolog 2): contributes to, IEA
- MSH3 (mutS homolog 3): contributes to, IEA
- PCNA (proliferating cell nuclear antigen): enables, IEA
